Organism: Homo sapiens
Source: ChEA3 tissue library, ovary
Content: genes co-expressed with the factor in samples of this tissue

Co-expressed genes (300):
ATP1A2 KCNH3 CHRNA1 RP5-854E16.2 EXTL1 BRCC3P1 REXO1L11P PPP1R14BP5 SPACA5B PTGER4P3 KRTAP12-2 STIP1P3 LRRC4B MBD2 PTGER4P2 GOLGA2P1 RP11-323I15.2 HNRNPA1P2 ARX DIP2C NEURL1B CTD-2302E22.1 CCDC182 BECN2 MYOD1
KRTAP5-10 RP11-293B20.2 RSPH6A RP11-104H15.12 GUSBP4 MS4A15 VWFP1 RPL7P3 LLNLF-136C3.1 RPL12P28 RP11-216N14.5 GLRA2 CCDC78 PCDHB19P CTD-2587H24.1 RPS3AP44 RP1-272E8.2 RP11-404O13.4 KRT8P18 AC003989.4 RP11-172C16.4 RP11-335M9.1 GAL3ST3 SEPHS1P6 SNCB
SLIT1 IP6K3 ARMC5 C1QL4 POU5F1P6 CENPVL3 ST8SIA2 NMNAT1P2 PHB1P4 RP11-452D2.2 GRM4 AQP7P2 LRRC37A7P XXBAC-B33L19.15 CPNE1 PDZD9 RP11-325K19.6 KCNG3 DDX11L5 TUBG1P SLC9A3P3 RPA2P3 RP11-444E17.6 KLHL34 UBTFL8
PCDH8 PCDHA8 OR9A3P AQP7P3 FOXP4 TGFB3 CTD-3105H18.16 LENEP CPXM1 MFRP AC124944.4 MAG ABCF3 SIGLEC12 FOXD4L1 RPL5P7 ABLIM2 RP4-539M6.18 PTPRS PTRH1 PCDHA1 RP11-540B6.2 VASN RERE FOXD4
NOTCH3 RP11-69A21.2 GNG7 RP3-355L5.3 ALX4 ZSWIM6 SEPHS1P4 RP11-108K14.8 MOB3A CASKIN1 ZNF77 RP11-316E14.2 RP1-272E8.1 RP11-160C18.5 SPATA31E3P ADAM3B DUX4L33 CDNF POLR2D AC009517.2 ZDHHC4P1 KRT18P62 RP11-20I23.3 RPS2P4 NELFA
RP11-335E14.1 FAM166AP7 FABP7 RPS6KL1 RP13-395E19.2 OR6L1P ZNF425 RP11-615I2.3 NFYC GRIK4 RP11-74D3.2 RP11-93H10.1 RP11-602M11.4 TPST2P1 RP11-473P24.2 MXRA5Y KRT18P7 RELCH USH1G GPRC5B IGFBP5 GRPR RP11-7F18.1 KLC4 OR11I1P
NLGN2 NDUFA11 ASS1P10 RBMXL3 RAX2 TMEM132E NRXN2 PRAMEF32P RP11-496I2.7 NUCLEOLINP2 RPS2P45 RP11-162A12.3 RPL14P5 CEACAMP4 RP11-48L13.1 C1QTNF2 WIZP1 VDAC1P4 PSMC1P7 RP11-344P13.3 CD46P1 MAFIP OR13A1 CTC-344H19.6 TGIF1P1
SCN5A CCNJP1 RP11-32B5.2 RHOJ GLULP5 CMTM5 RSU1P2 RP4-734P14.4 HSPD1P5 SIGLEC6 UGT1A11P INCA1 PCDHA9 HEATR9 VPS35P1 ACTG1P17 MAGEB6 RBMXL2 RP11-291O7.1 FUT5 HS6ST1P1 NALF2 RP11-700P18.2 FAM86FP SLC5A11
TSSK2 SPDYE12 ROR2 BPIFB9P GAPDHP52 KCP SHMT1P1 GOLGA8Q RP11-142L4.2 GOLGA2P8 REXO1L3P AQP4 RP11-207F8.1 OR2A3P LRRTM1 TNRC18 RP11-112N23.1 H2BC19P HMGB1P14 CPNE6 MTCO1P46 SPDYE2B VAX2 RPS12P27 GYG1P1
FOXK2 MICD SPSB3 OR4E1 IRF2BPL ZSCAN22 FOXJ3 TRIM46 PTPRVP KIAA1549 FAM90A1 RP11-511I11.2 RPL21P41 SIGLEC20P SCUBE1 AC073091.2 FLRT1 PCDHA2 OR13I1P RP11-809H16.3 GARS1P1 AC130709.1 THBS3 SSC5D TMCC1P1
OPRL1 BTLA ADGRF3 RP11-496I2.5 GPR45 RPL7P40 CICP7 PRSS37 TCF7L1 RP13-13A3.1 TSC2 SLC44A3 RHBDL1 CARNS1 KCNC1 RP11-162O14.1 RP11-162O14.2 LRTM2 HTR1DP1 HMGN2P28 CTNNA2 CRIPTO3 KBTBD6 PRH2 PCDHB12
RP11-335E8.1 CTC-448F2.6 CTD-2302A16.2 RP11-293K19.1 CTBP2P7 CCDC158 PRPH2 AC004076.7 PCDHA10 RNPS1P1 PDK2 TMCO2 AC009948.7 OSBPL2 KCNT1 FGFR1 SH3GL1P1 PNMT GRID2IP RP11-1110J8.1 ZNF703 CEP128 KCNH2 CHRNG AKR1B1P7

Transcription factor: ESRRB (estrogen related receptor beta)
